Relations of Homo sapiens HAS1 in MSigDB transcription factor motif sets, through Pathway Commons

HAS1 has its expression controlled by ATF1; ATF2; ATF3; CREB1; EGR1; EGR4; ESRRA; HNF4A; JUN; PAX4; VDR.